Organism: Mus musculus
Source: Enrichr library miRTarBase 2017
Set type: experimentally supported targets of a microRNA
Resource: http://mirtarbase.mbc.nctu.edu.tw/

Genes (40):
- Nanos1 (nanos C2HC-type zinc finger 1)
- Pbx1 (pre B cell leukemia homeobox 1)
- Qki (quaking, KH domain containing RNA binding)
- Nadsyn1 (NAD synthetase 1)
- Tll1 (tolloid-like)
- Mapk8 (mitogen-activated protein kinase 8)
- Mob3c (MOB kinase activator 3C)
- Lrrc4 (leucine rich repeat containing 4)
- Mfap1a (microfibrillar-associated protein 1A)
- Sstr1 (somatostatin receptor 1)
- Peg10 (paternally expressed 10)
- Hoxd1 (homeobox D1)
- Fmn1 (formin 1)
- Cnr1 (cannabinoid receptor 1)
- Gmeb1 (glucocorticoid modulatory element binding protein 1)
- Cdh2 (cadherin 2)
- Spag7 (sperm associated antigen 7)
- Hs6st2 (heparan sulfate 6-O-sulfotransferase 2)
- St8sia1 (ST8 alpha-N-acetyl-neuraminide alpha-2,8-sialyltransferase 1)
- Tubb4a (tubulin, beta 4A class IVA)
- Sgms1 (sphingomyelin synthase 1)
- Rigi (RNA sensor RIG-I)
- Or10g3 (olfactory receptor family 10 subfamily G member 3)
- Rgs20 (regulator of G-protein signaling 20)
- Pdxdc1 (pyridoxal-dependent decarboxylase domain containing 1)
- Dcaf1 (DDB1 and CUL4 associated factor 1)
- Pdlim5 (PDZ and LIM domain 5)
- Drc5 (dynein regulatory complex subunit 5)
- Cst3 (cystatin C)
- Apof (apolipoprotein F)
- Dipk1c (divergent protein kinase domain 1C)
- Mrtfb (myocardin related transcription factor B)
- SAA2-SAA4
- Arl14epl (ADP-ribosylation factor-like 14 effector protein-like)
- Myo7a (myosin VIIA)
- Ccdc127 (coiled-coil domain containing 127)
- Auts2 (autism susceptibility candidate 2)
- Cdc14a (CDC14 cell division cycle 14A)
- Ss18l1 (SS18, nBAF chromatin remodeling complex subunit like 1)
- Arid4b (AT-rich interaction domain 4B)

Gene set: mmu-miR-3572-3p
